COACH syndrome
Homo sapiens, Alliance of Genome Resources disease annotations

A syndrome characterized by autosomal recessive inheritance of cerebellar vermis hypo/aplasia, oligophrenia, ataxia, ocular coloboma, and hepatic fibrosis that has material basis in homozygous or compound heterozygous mutation in one of 3 genes (TMEM67, CC2D2A, RPGRIP1L).

Identifier: DOID:0111589
Synonyms: cerebellar vermis hypo-aplasia, oligophrenia, ataxia congenital, coloboma, and hepatic fibrosis; cerebellar vermis hypo-aplasia, oligophrenia, congenital ataxia, ocular coloboma, and hepatic fibrosis; Gentile syndrome; Joubert syndrome with congenital hepatic fibrosis; Joubert syndrome with hepatic defect; JS-H
Parent terms: is a autosomal recessive disease; is a coloboma; is a cholestasis; is a syndrome; is a liver disease; is a Ataxia; is a Multiple Abnormalities
Evidence codes: IAGP association of genotype and phenotype

Associated genes (3):
- CC2D2A (coiled-coil and C2 domain containing 2A): implicated, IAGP
- RPGRIP1L (RPGRIP1 like): implicated, IAGP
- TMEM67 (transmembrane protein 67): implicated, IAGP PMID:19574260; IAGP PMID:19058225; IAGP
